Organism: Homo sapiens
Source: ChEA3, ENCODE ChIP-seq library
Content: genes bound by the factor in one ENCODE ChIP-seq experiment

Putative targets (1809):
AAAS, AAMP, AANAT, AARS2, ABCA15P, ABCA17P, ABCA2, ABCC10, ABCD2, ABCD4, ABHD5, ABLIM3, ABR, ACAT1, ACBD5, ACBD6, ACCS, ACKR3, ACO1, ACOT13, ACP2, ACTA2, ACTL8, ACTR6, ACYP2,
ADAM17, ADAM22, ADAP1, ADCK5, ADD2, ADGRG3, ADPRS, ADSS2, AFF1, AFMID, AGAP2, AGAP2-AS1, AGFG1, AGO1, AHCYL1, AIF1L, AKAP1, AKR1B1, ALAD, ALCAM, ALDH2, ALDH5A1, ALDH6A1, ALG10, ALG10B,
ALG13, ALG3, ALG5, ALKBH2, ALKBH4, ALKBH5, ALOXE3, ALPL, AMDHD1, AMFR, ANAPC2, ANAPC7, ANKH, ANKIB1, ANKRD10, ANKRD17, ANKRD18DP, ANKRD2, ANKRD20A5P, ANKRD31, ANKRD39, ANKRD46, ANKRD52, ANKRD6, ANKRD63,
ANKS6, ANP32B, ANTXR1, ANXA2P2, ANXA5, AP2A2, AP4B1, AP4E1, APBA3, APBB2, API5, APOBEC3C, AQP3, AQR, ARAP2, ARB2A, ARCN1, ARF4, ARFGEF2, ARG2, ARHGAP11A, ARHGAP22, ARHGAP40, ARHGEF16, ARHGEF2,
ARIH2, ARL2, ARL2-SNX15, ARL4A, ARL8B, ARMC10, ARMC5, ARPC3, ARSA, ARV1, ASB6, ASB8, ASF1A, ASNS, ASNSD1, ATAD1, ATAD2B, ATF7IP, ATG16L1, ATL3, ATM, ATMIN, ATN1, ATP13A1, ATP5ME,
ATP5MK, ATP6V0D1, ATP6V1D, ATP6V1G1, ATP6V1G2, ATP8B4, ATXN1, ATXN3, ATXN7L1, AURKAIP1, AXIN1, AZI2, B3GALT4, B3GLCT, B4GALNT1, B4GALT3, B9D1, BACE1, BAG1, BAIAP2L1, BAK1, BANK1, BATF2, BBS10, BBS5,
BCAS4, BCAT2, BCL2L1, BCL2L13, BCL7C, BCRP2, BDH2, BECN1, BEND3, BICDL3P, BICRA, BIK, BIRC2, BIRC3, BLM, BNC2, BNIP1, BNIP3L, BOD1L1, BOLA3, BOLA3-DT, BORCS5, BPGM, BRAT1, BRD7,
BTBD1, BTBD17, BTBD18, BTD, BYSL, C1GALT1, C1QBP, C1QL4, C1R, C1RL, C2CD5, C5AR1, CAB39, CAB39L, CABP1, CACNG7, CALB2, CALHM5, CAMK2D, CAMLG, CAMTA2, CAPN1, CAPZA2, CARM1, CASD1,
CASP10, CASP7, CASP8, CASTOR3P, CATSPER4, CATSPERD, CATSPERG, CBLN2, CBR4, CCBE1, CCDC142, CCDC144A, CCDC149, CCDC59, CCDC6, CCDC63, CCDC69, CCDC7, CCDC83, CCDC90B, CCND1, CCNL2, CCPG1, CCR1, CCZ1,
CCZ1B, CD24, CD274, CD300A, CD38, CD80, CD82, CD8A, CDC25B, CDC27, CDC37L1, CDC42BPG, CDC42SE1, CDC73, CDCA8, CDK17, CDK5RAP3, CEBPA, CEBPB, CELF1, CELF5, CEMIP2, CENATAC, CENPV, CEP104,
CEP120, CEP135, CEP192, CEP57L1, CERCAM, CES3, CETN4P, CFAP58, CGB1, CGB2, CGRRF1, CHCHD5, CHD1L, CHD9, CHEK2, CHGB, CHMP5, CHST11, CIAO3, CIB2, CILK1, CISD3, CLCF1, CLDN1, CLGN,
CLOCK, CLTB, CLU, CLUL1, CMPK1, CNIH1, CNNM3, CNNM4, CNPY1, CNPY2, COA5, COCH, COG2, COG3, COG6, COG8, COIL, COL17A1, COL6A4P1, COL8A2, COMMD8, COMTD1, COPE, COPS4, COPZ1,
COQ10A, COQ10B, CORO1C, CORO2A, COX15, COX6A1, COXFA4L2, CPE, CPEB3, CPNE2, CPNE4, CPS1-IT1, CPSF1, CPSF4L, CRACR2A, CRB2, CRBN, CREB1, CREB3L4, CREG2, CREM, CRKL, CRLF3, CRTC3, CRYBB2P1,
CRYBG1, CSDE1, CSK, CSPP1, CT45A1, CT45A6, CT62, CTPS1, CTR9, CUEDC2, CUL5, CUL7, CUX1, CXCL2, CXCL3, CXCR1, CYB561D1, CYB5B, CYP1B1, CYP2R1, CYP4V2, CYRIB, DAB2, DAGLA, DBNDD1,
DCBLD1, DCC, DCLRE1B, DCP1B, DCTN1, DCTN4, DCUN1D4, DDOST, DDX18, DDX20, DDX46, DDX47, DDX52, DDX6, DECR1, DEF6, DEF8, DENND4B, DENND6B, DESI2, DET1, DFFB, DGAT1, DGAT2, DGKA,
DGKD, DHFR, DHRS13, DHRS7, DHTKD1, DHX34, DHX8, DIP2B, DIRC3, DMAC2, DNAAF1, DNAJC11, DNLZ, DNM1, DNMBP, DNMT3A, DNMT3B, DOC2GP, DOCK6, DOK3, DOP1A, DPEP3, DPH2, DPH7, DPP8,
DPY19L1, DPY30, DRAM1, DRC2, DROSHA, DTD1, DTWD2, DUSP11, DUSP12, DUSP18, DUSP4, DYNC2H1, DYNC2I1, DYNLL1, EARS2, ECD, ECE2, ECHDC2, ECI1, EDAR, EDEM2, EDN1, EDN2, EEA1, EEF1AKMT2,
EEF2K, EFHD1, EHD1, EHD2, EHD3, EHD4, EI24, EID2, EID2B, EIF1B, EIF1B-AS1, EIF2B4, EIF2D, EIF3G, EIF4E2, EIF4EBP3, EIF5B, ELAPOR2, ELL3, ELMO1, ELMOD2, ELOVL2, EMID1, EML3, ENDOG,
ENOSF1, EOMES, EP300, EP400, EPB41L4A-AS1, EPDR1, EPHA1, EPHB1, EPHX1, EPRS1, ERCC5, ERCC6, ERLIN2, ERMN, ERMP1, ERP29, ESAM, ESCO1, ESD, ESPL1, ESS2, ETFDH, ETS2, EXD1, EXD3,
EXOG, EXOSC6, EXT2, EXTL3, F2R, F5, FA2H, FABP5, FADS1, FAF1, FAF2, FAM133B, FAM149B1, FAM162A, FAM171A2, FAM199X, FAM201A, FAM225A, FAM225B, FAM234B, FAM3C, FAM43A, FAM47E-STBD1, FAM50B, FAM66B,
FAM66C, FAM66D, FAM8A1, FANCI, FARS2, FASN, FASTKD5, FBXL13, FBXL8, FBXL9P, FBXO34, FBXO4, FBXO42, FBXO43, FBXO46, FBXO6, FBXW5, FCHO2, FDX1, FERMT3, FGD6, FGFBP2, FGFR1, FGFR4, FHIP2A,
FIBCD1, FIBP, FITM2, FKBP3, FLNB, FLRT3, FLT3LG, FMNL2, FNDC1, FNTB, FOXA3, FOXJ2, FOXN4, FRA10AC1, FRG1, FRG1BP, FRS3, FRY, FSD1L, FTO, FTSJ3, FUCA1, FUNDC1, FUZ, FXN,
FXR1, FXR2, FXYD7, FYN, FYTTD1, GAA, GAL3ST4, GALK1, GALNT18, GALNT4, GAPVD1, GATA6, GATAD1, GATB, GCHFR, GDE1, GDF15, GDPD1, GDPD2, GEM, GEMIN4, GFER, GFI1, GFM1, GGACT,
GGNBP1, GGT7, GHITM, GIMAP2, GINS4, GJC3, GLB1L3, GLIPR1L1, GLIPR1L2, GLTP, GMFB, GMPS, GNAS, GNPDA2, GNPTAB, GOLM1, GOSR1, GOT2, GPCPD1, GPER1, GPKOW, GPR156, GPR160, GPRC5A, GPRIN1,
GPSM2, GRAMD1C, GREB1L, GRIK4, GRIN2C, GRIN3B, GRK2, GRPR, GSTA4, GSTP1, GSTZ1, GTF2H2C, GTF2H2C_2, GTPBP10, GTPBP4, GUCY2EP, GUSBP1, GUSBP4, GXYLT1, GXYLT2, GYG1, GYS1, H4C4, H4C5, HACE1,
HACL1, HADHA, HADHB, HAPLN4, HAUS6, HAUS7, HAX1, HCG11, HCG25, HDAC2, HDDC3, HEBP2, HECTD2, HEXIM2, HGF, HIBADH, HIBCH, HIC1, HIF1AN, HINT1, HINT3, HLCS, HM13, HMGB3P1, HMGN3,
HMGN4, HMX2, HNRNPA2B1, HNRNPK, HNRNPUL1, HOMER3, HOOK2, HOXC10, HPD, HPDL, HPS6, HS1BP3, HS3ST1, HS3ST3B1, HSD17B6, HSD3B7, HSDL1, HSPA2, HSPB1, HSPH1, HTR1E, HTR7, HTT, HTT-AS, HYAL3,
HYCC1, HYCC2, HYOU1, IARS1, IBA57, ID2, IER2, IER3, IFFO1, IFI35, IFI6, IFITM2, IFRD1, IFT38, IFT46, IFT74, IGBP1, IGF1R, IGFBP5, IKBIP, IKBKE, IKZF3, IL10RA, IL12A, IL1RAP,
ILF2, INKA2, INO80D, INPP5E, INSYN2B, INTS1, INTS3, IPO9, IQGAP2, IRAG1-AS1, IRAK2, IRAK4, IRF9, ISG20, ITFG1, ITGA10, ITGB3, ITM2C, ITPR2, IVNS1ABP, IZUMO4, JADE1, JAK2, KAT2B, KAT5,
KAT6B, KCNH1, KCNH4, KCNJ11, KCNJ6, KCNK5, KCNT1, KCTD12, KCTD18, KCTD19, KCTD6, KCTD8, KDELR1, KDM1A, KDM3B, KHK, KIAA0040, KIAA1191, KIAA1328, KIF20B, KIF21A, KIF22, KIF24, KIFAP3, KIFBP,
KIZ, KLHL27, KLHL42, KMT2E, KMT2E-AS1, KMT5A, KREMEN2, KRI1, KRIT1, KRT17, KRT20, KRTCAP2, KY, KYNU, LAMB3, LAMC3, LAMTOR1, LBX2, LCAT, LCN10, LCN8, LDB1, LEO1, LHFPL5, LIMK2,
LIN54, LIN7B, LIN7C, LINC00240, LINC00254, LINC00466, LINC00482, LINC00526, LINC02389, LIX1, LMBR1L, LMBRD1, LMO1, LMTK2, LOH12CR2, LPGAT1, LRRC25, LRRC36, LRRC41, LRRC42, LRRC4C, LRRC58, LRRC59, LRRC71, LRRC8C,
LRRC8C-DT, LRRTM3, LRWD1, LSM11, LSM4, LUC7L2, LYPD6, LYPLAL1, MACC1, MAGEB2, MALL, MAML2, MAN2B2, MAN2C1, MAP2, MAP2K1, MAP2K7, MAP3K15, MAP3K20, MAP3K5, MAP4K2, MAP4K5, MAP6D1, MAPK1, MAPK14,
MAPK1IP1L, MAPK8IP3, MAPKBP1, MAPT, MARCHF3, MARCHF5, MARCHF7, MARS1, MAST1, MAT2A, MAT2B, MB, MBD2, MBOAT1, MBTPS2, MC3R, MCFD2, MCIDAS, MCM10, MCM3AP-AS1, MDC1, MDM2, MDP1, MEAF6, MECR,
MED12L, MED17, MED23, MED4, MELTF, MELTF-AS1, MEST, MESTIT1, METAP1, METTL2A, METTL2B, METTL5, MICAL1, MICAL3, MIEN1, MIF4GD, MINDY2, MIPEP, MIR100HG, MIR1281, MIR130A, MIR1322, MIR138-1, MIR148A, MIR155HG,
MIR184, MIR1915, MIR197, MIR22, MIR3185, MIR3189, MIR3196, MIR330, MIR3648-1, MIR3939, MIR4453, MIR449C, MIR4515, MIR4658, MIR4697, MIR4729, MIR4783, MIR663A, MIS18BP1, MKNK2, MLF2, MLLT11, MMAA, MMP10, MMP14,
MND1, MOB1A, MOB1B, MOB3B, MOGS, MON1B, MORF4L2, MREG, MRGPRF, MRM1, MRPL17, MRPL23, MRPL34, MRPL38, MRPL39, MRPL58, MRPS2, MRPS30, MRPS33, MS4A15, MS4A7, MT1DP, MTARC1, MTDH, MTERF1,
MTFMT, MTHFD1L, MTIF2, MTMR6, MTMR9, MUS81, MYC, MYH7B, MYO18A, MYO19, MYO1B, MYO1D, MYSM1, MZT2A, MZT2B, N4BP2, N4BP2L2, NAA20, NAA80, NABP2, NADK2, NAE1, NAPB, NAT10, NBN,
NBPF10, NCBP2, NCEH1, NCKAP1L, NCKIPSD, NCOA3, NCOA4, NCOA5, NCOR1, NDST3, NDUFA6, NDUFA7, NDUFAB1, NDUFAF4, NDUFB10, NDUFB11, NDUFB3, NDUFB7, NDUFV1, NECAP2, NEDD4, NEK5, NEURL3, NFE2, NFE2L2,
NFKBIA, NFKBIL1, NFS1, NFU1, NGFR, NHEJ1, NHLRC1, NIP7, NIPAL3, NIPSNAP2, NLE1, NLRX1, NMB, NME1-NME2, NMT2, NMUR1, NOB1, NOC3L, NOL11, NOL3, NOL7, NOL9, NOM1, NOMO1, NOMO3,
NOP10, NOTUM, NOXA1, NPPC, NPSR1-AS1, NPY1R, NPY2R, NR2C1, NRG2, NRTN, NSG2, NSMCE4A, NT5C, NTRK2, NTS, NUDCD2, NUDCD3, NUDT17, NUDT22, NUDT7, NUP43, NUS1, NXPH3, NXPH4, OAF,
OCIAD2, OCRL, ODAD1, ODAD3, ODAD4, OLFML3, OMA1, OPA1, OR2L13, OS9, OSBPL3, OSBPL7, OSGEPL1, OTUD3, OVCA2, OXR1, OXTR, P2RY2, P4HA1, P4HTM, PABPC4, PAFAH2, PAH, PAICS, PAIP2,
PAIP2B, PAK1, PAK6, PALM3, PANK2, PARL, PARM1, PARP1, PARP3, PAXBP1, PBLD, PCCB, PCDH15, PCDHA1, PCDHA10, PCDHA2, PCDHA3, PCDHA4, PCDHB10, PCDHB12, PCDHB13, PCDHB15, PCDHB18P, PCDHB2, PCDHB3,
PCDHB5, PCDHB7, PCDHGA11, PCDHGA12, PCDHGA2, PCDHGA4, PCDHGA6, PCDHGB1, PCDHGB7, PCGEM1, PCNA, PCNX1, PCP4, PDCD11, PDE3B, PDE4A, PDGFRL, PDLIM2, PDRG1, PDS5A, PDS5B, PDSS2, PDZD9, PEG10, PELI1,
PET117, PEX1, PFDN4, PGAM1, PGAP3, PGD, PHAX, PHKB, PHKG1, PHLDA1, PHTF2, PIERCE2, PIGC, PIGH, PIGL, PIGO, PIGW, PIK3IP1, PIN1, PINK1, PINX1, PIP5K1C, PIR, PKN3, PKNOX2,
PLAGL2, PLCB2, PLCB3, PLEKHJ1, PLK3, PLPP3, PLPP6, PLXNB3, PMPCB, PMS2, PMS2P3, PMS2P5, POFUT1, POFUT3, POLH, POLM, POLR1F, POLR2C, POLR2D, POLR2H, POLR2J, POLR2J3, POLR2J4, POLR3A, POLR3B,
POLR3E, POMT2, PON3, POP1, POU2F1, POU5F2, PPA2, PPARD, PPAT, PPIF, PPIL6, PPM1F, PPOX, PPP1CB, PPP1R3D, PPP2CB, PPP6C, PRAME, PRDM1, PRDM4, PRDX5, PRELID1, PRELID2, PRICKLE3, PRKAA1,
PRKAB2, PRKAG1, PRKCG, PRPF18, PRPF40B, PRPF6, PRPSAP1, PRR23B, PRR23C, PRRC2C, PRSS21, PRSS30P, PRSS50, PSD3, PSMA1, PSMB4, PSMB7, PSMC3IP, PSMD11, PSMD3, PSMD6, PSMD8, PTCD2, PTGER1, PTP4A2,
PTPN18, PTPN9, PTPRE, PTPRM, PTPRU, PUS7L, PXN, PXYLP1, PYROXD1, QDPR, QRFP, QSER1, R3HCC1, RAB11A, RAB11FIP2, RAB12, RAB14, RAB1A, RAB24, RAB2B, RAB32, RAB3IP, RABGGTA, RAD51D, RAD54B,
RALGAPA1, RALGAPB, RAP1GAP2, RAPGEF3, RARS1, RASGEF1C, RBBP6, RBM10, RBM15B, RBM17, RBM19, RBM25, RBM34, RBM45, RBM47, RBM48, RBPJ, RBPJL, RCAN2, REEP5, REL, RELT, REPS1, RERG, REXO2,
RFESD, RFFL, RFK, RGMB, RGPD5, RGPD8, RGS20, RGS9, RHOC, RHOT1, RHOT2, RIC8B, RIDA, RIF1, RINT1, RMDN1, RMI1, RND1, RND3, RNF123, RNF135, RNF141, RNF144A, RNF146, RNF150,
RNF214, RNF215, RNF216, RNF216P1, RNF224, RNF39, RNF43, RNF7, RNLS, ROM1, ROMO1, ROR2, RP9, RP9P, RPGR, RPGRIP1L, RPIA, RPL10A, RPL10L, RPL11, RPL23AP82, RPL26, RPL26L1, RPL36, RPL36A,
RPL36A-HNRNPH2, RPL38, RPL5, RPLP0, RPP14, RPP40, RPRM, RPS15, RPS17, RPS19, RPS20, RPS28, RPS3A, RPS4X, RRAGA, RRP1, RRS1, RSAD1, RSBN1L, RSF1, RSL24D1, RSPH3, RSPH4A, RTN3, RTN4R,
RUBCN, RUFY2, RUFY4, RWDD1, RWDD3, RYBP, S100A1, S1PR2, SAAL1, SACK1D, SAE1, SARAF, SCAF11, SCAF8, SCAP, SCARA5, SCARNA2, SCN2A, SCN3A, SCNN1G, SCO1, SCO2, SCRN2, SDC1, SEC14L1,
SEC62, SECISBP2L, SELL, SELPLG, SEMA3G, SEMA5B, SEPTIN2, SEPTIN7P2, SERPINB1, SETD1A, SETDB2, SF3A3, SFI1, SFSWAP, SGCE, SGCZ, SGO2, SGPL1, SGSM3, SGTA, SH3BGRL3, SH3GL1, SH3GLB1, SH3PXD2A, SIPA1,
SIRT4, SIRT5, SLAIN2, SLC11A2, SLC13A5, SLC14A2, SLC16A1, SLC16A14, SLC16A9, SLC17A9, SLC19A2, SLC25A18, SLC25A22, SLC25A37, SLC25A38, SLC25A4, SLC25A44, SLC25A48, SLC25A5-AS1, SLC25A51, SLC26A6, SLC27A2, SLC29A3, SLC30A1, SLC30A5,
SLC30A9, SLC31A2, SLC35B2, SLC35B4, SLC35G2, SLC36A1, SLC37A4, SLC38A10, SLC39A1, SLC44A3, SLC48A1, SLC5A10, SLC5A5, SLC60A2, SLC61A1, SLC9A4, SLC9A8, SLCO4A1, SLCO4C1, SMARCC2, SMARCD1, SMCP, SMPD2, SMPD3, SMPDL3B,
SNAI1, SNAI3-AS1, SNAPC5, SNAPIN, SNAR-F, SNAR-G1, SNAR-G2, SNAR-H, SNHG11, SNHG20, SNHG7, SNORA17A, SNORA52, SNORD111B, SNORD115-47, SNORD1C, SNRPD1, SNRPE, SNRPF, SNX10, SNX13, SNX16, SNX17, SNX19, SOCS2,
SOCS5, SORCS2, SORL1, SOS1, SPAST, SPATA2, SPATA20, SPATA2L, SPATS2, SPECC1, SPEF1, SPEF2, SPG11, SPHK2, SPOCD1, SPOCK1, SPP1, SPR, SPRY4, SPRYD4, SPRYD7, SRF, SRGAP3, SRP9, SRRM3,
SRSF3, SRSF4, SRSF9, SRXN1, SSBP1, SSBP4, SSNA1, SSRP1, ST13, ST3GAL5, ST6GALNAC2, STAG1, STAG2, STAG3L4, STAM2, STAMBPL1, STAP1, STARD10, STAU2, STEAP1, STEAP1B, STIP1, STK17B, STK4, STOML1,
STRA8, STX10, STYK1, SUFU, SUGT1P3, SULF2, SUMF2, SUPT3H, SV2B, SVIL, SVIP, SYCE3, SYCP2L, SYNM, SYNRG, SYPL1, SYS1, SYS1-DBNDD2, TAB1, TADA1, TADA2B, TAF12, TAF13, TAF1C, TAF1D,
TAFA2, TAMM41, TBC1D14, TBC1D19, TBC1D20, TBC1D25, TBC1D9B, TBL2, TBPL1, TBX1, TBX21, TBX6, TCAM1P, TCERG1, TCF25, TCHP, TCN1, TCTN3, TDP1, TDRD3, TDRD7, TDRKH, TEF, TEN1, TEN1-CDK3,
TEX22, TEX261, TFAM, TFAP4, TGFA, TGFBR2, TGM2, THAP2, THAP3, THOC5, TIGD1, TIGD4, TIMCC, TIMELESS, TIMM8B, TIPARP-AS1, TIPRL, TK1, TLCD1, TLE3, TLL2, TLR1, TLR10, TLR6, TM2D3,
TM7SF3, TMBIM1, TMBIM6, TMC7, TMCO1, TMCO6, TMED3, TMEM106A, TMEM106C, TMEM11, TMEM120A, TMEM150A, TMEM170A, TMEM179B, TMEM18, TMEM184A, TMEM208, TMEM221, TMEM242, TMEM255B, TMEM272, TMEM44, TMEM51, TMEM63A, TMOD4,
TMT1B, TMTC4, TMX4, TNFRSF10A, TNFRSF11A, TNFRSF21, TNIP2, TNR, TNS1, TOLLIP, TOMM20L, TOMM22, TOMM6, TOMM7, TONSL, TOR2A, TOX4, TP53BP1, TP53I11, TPD52L1, TPGS2, TPH2, TPST1, TRA2B, TRAF3IP2,
TRAF6, TRAM1, TRAPPC5, TRAPPC6A, TRIB3, TRIM14, TRIM4, TRIM52, TRPC4AP, TRPT1, TRPV2, TSC22D3, TSEN2, TSFM, TSLIG3C, TSNAXIP1, TSPAN16, TSPAN6, TTC13, TTC33, TTC39B, TTC5, TTC7B, TTLL4, TTPAL,
TUBA1A, TUBB2A, TUBBP5, TUBGCP5, TUFM, TWSG1, TXLNB, TXNRD1, TYSND1, U2AF1, U2AF2, UBA6, UBA6-DT, UBASH3B, UBE2L6, UBE2O, UBE2Z, UBE3D, UBFD1, UBL7, UBOX5, UBQLN4, UBR2, UBR7, UBTD2,
UBXN2B, UBXN4, ULK3, UNC5B, UNC79, UQCRC1, UQCRQ, USF3, USP15, USP2, USP38, USP4, USP42, USPL1, UTP23, UTP25, UTP6, VEZT, VIRMA, VPS13C, VPS13D, VPS18, VPS25, VPS36, VPS37D,
VPS45, VPS4A, VRK2, VTI1A, VTN, WDR19, WDR41, WDR70, WFDC10A, WIF1, WIPF2, WRAP73, WRNIP1, XPNPEP3, XPO5, XTBD1, XYLB, YARS2, YDJC, YKT6, YLPM1, YME1L1, YTHDC2, YTHDF2, ZBBX,
ZBTB33, ZBTB39, ZBTB45, ZC3H10, ZC3H12D, ZC3H13, ZC3H7A, ZC3H7B, ZC3HAV1, ZC4H2, ZCCHC4, ZDHHC1, ZDHHC18, ZDHHC5, ZDHHC6, ZDHHC7, ZEB2, ZFAND4, ZFAND6, ZFAS1, ZFC3H1, ZFP64, ZKSCAN8, ZNF100, ZNF114,
ZNF133, ZNF140, ZNF180, ZNF205-AS1, ZNF212, ZNF219, ZNF25, ZNF266, ZNF268, ZNF280C, ZNF282, ZNF3, ZNF34, ZNF341, ZNF346, ZNF354A, ZNF398, ZNF417, ZNF425, ZNF502, ZNF507, ZNF518A, ZNF525, ZNF548, ZNF554,
ZNF555, ZNF559-ZNF177, ZNF564, ZNF568, ZNF576, ZNF589, ZNF592, ZNF593, ZNF594, ZNF607, ZNF611, ZNF620, ZNF627, ZNF638, ZNF674, ZNF691, ZNF697, ZNF746, ZNF761, ZNF765, ZNF767P, ZNF772, ZNF781, ZNF783, ZNF786,
ZNF814, ZNF829, ZNF843, ZNF846, ZNFX1, ZNHIT6, ZRANB2, ZSCAN12, ZSCAN23

Experiment (factor, cell type, genome): CTCF NB4 HG19
